# cellular biosynthetic process

Organism: Mus musculus
Source: miEAA, miRPathDB GO Biological process mature

microRNAs (7):
mmu-miR-133b-3p, mmu-miR-1932, mmu-miR-3080-3p, mmu-miR-369-5p, mmu-miR-450a-5p, mmu-miR-532-5p, mmu-miR-713
